GO0000979 rna polymerase ii core promoter sequence specific dna binding
Homo sapiens, miEAA, miRWalk GO mature

microRNAs (70):
hsa-miR-326, hsa-miR-200a-3p, hsa-miR-106a-5p, hsa-miR-10b-5p, hsa-miR-16-5p, hsa-let-7f-5p, hsa-miR-30b-5p, hsa-miR-32-5p, hsa-miR-30c-5p, hsa-miR-30d-5p, hsa-miR-1-3p, hsa-miR-146a-5p, hsa-miR-181d-5p, hsa-miR-1260b, hsa-miR-26a-5p, hsa-miR-92a-3p, hsa-miR-222-3p, hsa-miR-221-3p, hsa-miR-877-3p, hsa-miR-128-3p, hsa-miR-17-5p, hsa-miR-140-5p, hsa-miR-132-3p, hsa-miR-183-5p, hsa-miR-484,
hsa-miR-125b-5p, hsa-miR-324-5p, hsa-miR-186-5p, hsa-miR-218-5p, hsa-miR-155-5p, hsa-miR-99b-5p, hsa-miR-29b-3p, hsa-miR-98-5p, hsa-miR-93-3p, hsa-miR-375-3p, hsa-miR-21-5p, hsa-miR-34a-5p, hsa-miR-10a-5p, hsa-miR-92b-3p, hsa-miR-339-5p, hsa-miR-26b-5p, hsa-let-7a-5p, hsa-miR-27a-3p, hsa-miR-590-3p, hsa-miR-22-3p, hsa-miR-1180-3p, hsa-miR-181b-5p, hsa-miR-1229-3p, hsa-miR-124-3p, hsa-miR-23b-3p,
hsa-miR-30a-5p, hsa-miR-149-5p, hsa-miR-320a-3p, hsa-miR-625-5p, hsa-miR-615-3p, hsa-miR-20a-5p, hsa-miR-125a-5p, hsa-miR-181c-5p, hsa-miR-181a-5p, hsa-miR-130a-3p, hsa-miR-122-5p, hsa-miR-223-3p, hsa-miR-133a-3p, hsa-miR-335-5p, hsa-miR-145-5p, hsa-miR-103a-3p, hsa-miR-193b-3p, hsa-let-7b-5p, hsa-miR-148b-3p, hsa-miR-324-3p
